Transcription factor: FOXI3 (forkhead box I3)
Species: Homo sapiens
Database: ChEA3 tissue library, cervix
Content: genes co-expressed with the factor in samples of this tissue

Co-expressed genes (300):
RP11-995C19.2, POM121L6P, RP11-798G7.4, IFNW1, RP11-225N10.3, MTND5P2, AC007790.4, RP11-212F11.1, PLEKHG7, FAM204CP, ATP8A2P3, AC067945.3, VPS26AP1, COPS8P2, RP1-146I3.1, RP11-318G8.2, NMNAT1P3, CTC-232P5.4, SCB-64M4.1, MYL6P4, SLC17A3, CCL15-CCL14, AC104651.3, CH17-262O2.2, CCL1,
RP11-644F5.15, MS4A8, AMY1C, KATNBL1P1, SCGB1D4, RP11-317G22.2, PCMTD1P1, STOML3, MTND6P20, RP11-676B18.2, BTNL3, RP5-1025A1.2, CTD-3131K8.1, RPS3P7, RP11-142L4.2, ATP5PDP3, AC010412.1, AC022405.1, RP11-325O24.2, CD200R1L, PHF2P2, AC114755.3, SPMIP6, RPL31P28, MROH9,
SPMIP11, ZBBX, DIO1, SPAG6, RP11-1084A12.1, RP11-111F16.2, CIMIP1, RPL31P1, RPL30P15, AC005094.2, CFAP95, RPL36AP21, CTD-2213F21.1, FAM216B, RP11-76H14.2, RP11-159F24.2, RPS3AP32, KY, RPS4XP21, RP11-23E10.4, MORN5, RP11-548N1.1, ELOCP29, RP11-603B24.1, RP11-28P17.3,
RP11-325E14.2, RP4-781L3.1, RP3-403A15.1, EEF1GP4, RP11-51L5.3, RPL31P35, SUB1P1, TEKT1, XKR3, RP1-7G5.5, CTD-2013N17.1, SETP9, CTA-242H14.1, DEUP1, BEX5, FAM81B, RP11-420K14.6, RP11-284B18.3, RP11-52I18.1, RP11-272L13.4, HNRNPA1P15, RP11-385J1.3, SCGB2A1, TMPRSS11F, FRMD7,
RP11-420J11.1, FAM177B, RPL9P7, NPM1P31, RP11-454H13.1, AC079834.1, CSNK1A1L, CIMIP6, TMEM232, CFAP144, RP11-606M12.1, NPM1P34, C6orf118, RP11-298C3.2, CAPNS2, HMGB1P10, RPS4XP8, EEF1B2P3, FHP1, CFAP61, CFAP73, NTN5, EEF1B2P2, SPATA2P1, SNTN,
DNAJA1P3, RSPH1, DUX4L50, AC009060.2, CABCOCO1, AZGP1, BRI3BPP1, GMPSP1, RP11-410L14.1, LYG2, RPL4P2, NT5DC4, CTD-2562G15.2, RLN1, RP3-382I10.7, ERP27, GOLGA6L1, CCDC190, RPL7AP33, RP11-169L17.3, UTS2, CFAP52, CFAP276, C11orf52, NPM1P33,
NIPSNAP3B, NME5, IL20, CTA-963H5.5, LRRC70, RPS23P9, FYB2, FABP6, CFAP53, ARMC3, DUXAP7, SKAP1, CEACAM7, HSPA8P5, TREML2, TTLL6, HCAR3, CFAP65, BMS1P8, LPO, ERLN, PES1P2, BOLA3P3, CFAP58, COX7A2P2,
GJD4, S100A7, ANGPTL1, UBA52P6, RP11-3K24.1, DYNLRB2, LDHAL6A, SERPINB11, SPAG17, ECT2L, CTD-2161E19.1, RP5-935K16.2, DYDC2, CFAP210, DYNLT5, CFAP46, RP5-1163L11.2, FAM218A, HCAR2, GLULP3, CRISP2, C17orf107, MTCYBP23, MTCYBP18, ZIC1,
RP1-27O5.3, CTC-512J14.5, RLN2, RGS13, CCDC160, MTND5P32, ACSM2B, SLC14A2, RP11-95M15.2, TAF1L, INTS6P1, IL18RAP, LMO2, RPL6P27, RP11-339A7.1, CAPSL, NPM2, CATSPERE, PRDM16, POU2AF2, KCNRG, CXCL17, RP11-587D21.1, TAGAP, CFAP45,
RP4-613B23.5, AMER2, ODCP, AGR3, FFAR2, AL365202.1, RNF222, LCA5L, LRRIQ1, MTCO3P5, CFAP126, TAFA2, RP11-1099M24.8, NME9, OMG, RP11-302B13.5, RP11-10L12.2, RPL5P34, RP11-531F16.3, HMGB1P19, SNRPEP2, PPIAP29, RP11-404P21.8, PROK2, AC013474.4,
TSPYL3, NPC1L1, SERPINB10, ST20, PRDM5, DRC12, TMPRSS11B, KLK6, TCN1, CD244, MNS1, SLED1, ENKUR, CXCR1, PLA2G4B, PI3, AC025750.5, SPRED3, RP11-549L6.2, PMS2P5, PLEKHS1, NPB, F5, FOLR3, KIR2DL1,
SLCO4C1, LRRC37A11P, SUB1P3, MUTYH, CCL4L2, AC009362.2, CTD-2206N4.4, RP11-3K24.3, FCGR3B, P2RY12, TRIM39, KCNA2, NCR1, CWH43, IQCF1, ICAM4, TAS2R4, CHST13, INSYN2A, DENND5A, OLAH, RP11-558O12.1, RP11-470B22.1, IL36A, ROPN1L
